Mixed Cellularity Hodgkin Lymphoma
Homo sapiens, Harmonizome dataset DisGeNET Gene-Disease Associations

Link: https://www.disgenet.org/browser/0/1/0/C0152266
Set type: disease
Association: gene-disease associations curated from genetic association studies
Measurement: genetic association by data aggregation from genome-wide association and other genetic association studies

Genes (16):
CFLAR, CSF3, GATA3, GSTP1, HLA-DPB1, HLA-DRB1, IFNA2, KLHDC8B, MTHFD2, NFKBIA, PTPN1, REL, SLC35B2, TNFRSF8, TSBP1, UGT1A1
